# PRDM5 (PR/SET domain 5)

Organism: Homo sapiens
Source: ChEA3 tissue library, heart
Content: genes co-expressed with the factor in samples of this tissue

Co-expressed genes (300):
CC2D2A, CRLF3, APLF, OLA1P3, B4GALNT2, ZNF639, ADGRA3, KBTBD6, ZNF112, KAT7, SLC14A2, QTRT2, HTN1, GLB1L3, CEP128, ZNF350, CYP27C1, SNX14, SLC35D4, SLC11A2, ZNF584, AFTPH, RSKR, NUP54, SYK,
SPAG16, SLC35E2A, NECTIN3, TRPV3, APBA1, DPY19L2P3, SLC6A20, NCR3LG1, TMEM218, SLAMF6, FAM227B, HERC2P9, ZNF596, OPRK1, WDFY4, STPG1, TTLL10, NWD1, MYBL1, DHRS2, HOMER2, ABHD1, CTNNA2, RGSL1, NIF3L1,
MLLT3, TRPM8, SPATA33, FAM186B, SH2D4B, RP4-673D20.3, RP11-713H12.2, TTLL11, MIA2, FBXO30, SEC14L4, NFKBID, RGL4, ADAMTS17, RP11-482L11.1, CUX2, AMER2, CHRNB2, BSN, ZNF239, GLRA4, TESK2, COL6A5, KRT8P50, AC018442.1,
FEN1P1, RP11-209D20.2, BPTF, RP11-578F21.4, WDR87, MARK2P17, GOLM2P1, NMUR2, RP11-146F11.3, RP11-359P18.7, OR2T3, OR5M7P, OR10G9, DRC1, GPR32, VN1R64P, MUCL1, OR2T34, HDGFL1, KRT8P37, AC009120.8, KRT8P34, DBX1, MCHR1, FAM170A,
SLC25A1P1, RP11-510M2.4, SYCN, KRT8P21, KRT83, GPR88, CYP4F22, KRT8P13, ZNF177, FKBP1C, WNT4, KRT8P42, HOXA11, CALHM4, RPL23AP75, TLCD3B, CCDC82, HSPA8P5, SNX20, GP1BA, SLC10A6, FPR2, PKN2, RBP5, RTN4RL2,
PACC1, KATNBL1, TAGAP, ELMOD1, OSM, BANK1, RP11-334L9.1, H4C1, ESPNL, PABPC5, PARP15, RPSAP52, SLC7A4, ADAMTS7P3, C7orf25, THSD1, SORCS2, DNALI1, EVC2, F2, LRRC8C, DIP2A, LBX2, RPH3AL, SLC13A3,
PTPRN2, LEO1, CCHCR1, ELP1, PTPN6, SLC9A6, ZNF280D, GCOM1, PPP1R1B, FOXD1, PLPP2, CDC73, BLTP1, TMEM200C, KDM5A, STK31, FIGNL2, LRAT, LRRC37A2, CYP4F29P, GMEB2, RSAD2, MRPS5, STX11, BIN2,
NEDD4L, PANK2, GRID2, RNF19B, AGPAT3, OSBP2, AKAP9, EPHB6, IKZF3, RIC3, CLEC16A, PIAS2, IDH3B, MC1R, ALOX5AP, MARF1, KXD1, INTS7, ERCC6, CFI, SNW1, UVRAG, INPP4B, SALL4P5, MED19,
KRT8P46, WDR72, TRAPPC4, SCRN3, CPT1C, ELFN1, MAPK13, RASSF2, RASEF, SLC25A38, SAMD9, RPGR, HOOK3, CEP192, PRKCD, ZMIZ2, SLC25A25, CHST14, NANOG, RUBCN, RIOX2, RNF213, PCNX1, NACAD, RIN2,
STAMBP, STAG3L2, DYNC2I1, RAB3D, CDC14B, CREBZF, EDC4, PXK, GTPBP1, CARD14, CYP17A1, RB1CC1, AC087499.5, IFIT2, ZNF414, KLHL29, CAT, PKD1P6, NUP42, WRNIP1, ZNF513, AFF4, FAR2P1, SMAD7, ATAD2B,
FAM184A, MAPK1, ADGRF1, BOD1L1, EPHA4, MYO9A, ALG1L1P, RGS2, DDX6, CDR2, ZNF506, MTR, BIRC6, DENND5B, TARBP2, DENND4C, XAF1, CEP350, FBXO38, HFM1, ARHGAP5, ANKAR, WDFY3, WFDC1, ZNF780A,
MTF1, FAM135A, PEAK1, EEF1E1, TRPM7, GABBR2, CACTIN, TBCK, RABGAP1L, ZNF782, ZNF460, GTF2E2, NPTXR, CYP3A5, CRYBG3, ZNF426, GREB1, PLCB2, NFATC1, ZBTB46, ZNF772, ROCK1P1, C5AR1, IKZF2, RAPGEF6
